U1 snRNP
Candida albicans SC5314, Gene Ontology annotations

A ribonucleoprotein complex that contains small nuclear RNA U1, a heptameric ring of Sm proteins, as well as several proteins that are unique to the U1 snRNP, most of which remain associated with the U1 snRNA both while the U1 snRNP is free or assembled into a series of spliceosomal complexes.

Identifier: GO:0005685
Synonyms: snRNP U1
Parent terms: is a spliceosomal snRNP complex
Aspect: cellular component
Evidence codes: IBA biological aspect of ancestor; ISO sequence orthology

Genes annotated directly (5):
- CAALFM_C305940CA (uncharacterized protein): part of, ISO PMID:17956975; IBA
- CR_03190C_A: part of, ISO PMID:17956975
- PRP39 (Prp39p): part of, ISO PMID:17956975; IBA
- PRP42 (mRNA splicing protein): part of, ISO PMID:17956975; IBA
- SNP1: part of, ISO PMID:17956975; IBA

Genes annotated directly: part of, IBA (10):
PRP40, SMD3, CAALFM_C503110CA, SMX2, SMD2, SMB1, SME1, SMD1, PBP2, EXM2
